# TEX28

Organism: Homo sapiens
Source: Enrichr library BioPlex 2017
Set type: proteins that physically interact with the named protein or belong to its complex
Resource: http://bioplex.hms.harvard.edu/

Genes (23):
- BLTP2 (bridge-like lipid transfer protein family member 2)
- BNIP1 (BCL2 interacting protein 1)
- ENTREP3 (endosomal transmembrane epsin interactor 3)
- FBXO28 (F-box protein 28)
- GRAMD1A (GRAM domain containing 1A)
- KIF14 (kinesin family member 14)
- LOC100507290
- NBAS (NBAS subunit of NRZ tethering complex)
- PDE3B (phosphodiesterase 3B)
- POM121 (POM121 transmembrane nucleoporin)
- RTF2 (replication termination factor 2)
- SARAF (store-operated calcium entry associated regulatory factor)
- SELENOT (selenoprotein T)
- SMPD2 (sphingomyelin phosphodiesterase 2)
- SNX5 (sorting nexin 5)
- STX18 (syntaxin 18)
- TMCC1 (transmembrane and coiled-coil domain family 1)
- TMCC2 (transmembrane and coiled-coil domain family 2)
- TMCC3 (transmembrane and coiled-coil domain family 3)
- TMEM201 (transmembrane protein 201)
- TRIM13 (tripartite motif containing 13)
- TRPM7 (transient receptor potential cation channel subfamily M member 7)
- UPK3BL1 (uroplakin 3B like 1)
